Set: adipose tissue
Species: Homo sapiens
Database: Harmonizome dataset TISSUES Text-mining Tissue Protein Expression Evidence Scores
Description: Connective tissue in which fat is stored and which has the cells distended by droplets of fat. (BRENDA Tissue and Enzyme Source Ontology, BTO_0001487)
Set type: tissue
Association: protein-tissue associations from automated text-mining of biomedical literature
Measurement: association by text-mining

Genes (1647):
INS, LEP, UCP1, PPARG, LPL, RETN, LIPE, INSR, FABP4, FASN, LEPR, IRS1, PLIN1, UCP2, SREBF1, NAMPT, ADRB3, UCP3, PPARA, IGF1, CRP, PNPLA2, SCD, AKT1, GHRL,
ADIPOR1, IL6, TNF, ADIPOR2, RBP4, GOT2, HSD11B1, CFD, GCG, FGF21, SERPINE1, APOB, ACLY, SLC2A1, NPY, SHBG, CD36, SERPINA12, RARRES2, ALB, IRS2, CCL2, ITLN1, AGPAT2, DLK1,
CIDEC, PRDM16, POMC, ANGPTL4, BGLAP, CD34, FTO, SCARB2, MC4R, SCARB1, SIRT1, BSCL2, LPIN1, THY1, PLIN2, AGRP, ACACA, COG2, DGAT1, PDE3B, RUNX2, CD44, STAT3, G6PD, LMNA,
AGT, ALPL, SOCS3, ALPG, SLC27A1, ALPP, ADA, PNPLA3, PTPN1, CEBPD, PPARGC1A, FOXO1, ADIPOQ, AOC2, DGAT2, IGFBP3, GHR, SLC10A2, STX4, PPARD, APOA1, MSTN, SLC25A19, HBA2, PNLIP,
WNT10B, AOC3, CPT1A, HBA1, GK, NR3C1, MTOR, APOE, AQP7, HCAR2, ADD1, CSN1S1, CNR1, ADRB2, JAK2, DIO2, GH1, CEBPB, BMP2, PYY, CD68, NPS, AKT2, CAV1, ESR1,
H6PD, SLC2A4, ADCY2, STXBP3, MLXIPL, RHOQ, MCAM, CHKB, GIP, HK1, LPA, ADRB1, AZGP1, TBC1D4, APOC3, FNDC5, CS, JUN, PYGM, PYGB, PYGL, DECR1, ADIG, INSIG2, PTH,
IGFBP1, VEGFA, TF, G0S2, PLIN3, LNPEP, LDLR, TLR4, NANOG, SMUG1, ATIC, SLC2A2, TSHR, FGF2, CETP, STEAP4, FFAR2, TFAM, GPC3, TGFB1, GHRH, LIPC, CMKLR1, TTR, THRSP,
CYP19A1, PLIN4, PC, USF1, NRIP1, NES, CAVIN1, C5AR2, ME1, SP7, HMGA2, SOX9, SPP1, CARTPT, G6PC1, IL1B, FABP3, GCK, MYOD1, PLG, GPIHBP1, RPS6KB1, SREBF2, MC3R, ACSL1,
TMEM18, MDH1, MDH2, ACE, RXRA, LCN2, SLC25A27, ACACB, PFKM, VCAM1, FN1, VLDLR, PDE3A, FFAR4, PKM, NOS3, FABP5, SOX2, FOXC2, ME2, ACTG1, ELOVL6, SULT2A1, GOT1, HCAR1,
AEBP1, INSIG1, HK2, CBL, ANGPTL3, GHSR, SOD2, MGLL, FTH1, CAT, ACTB, ACAN, TCF7L2, ABHD5, CRH, ABCA1, FGF1, APLNR, PKLR, LYRM1, KLF15, HADH, APOA2, CREB1, SPARC,
ETV3, TFRC, PLAAT3, VWF, NR1H3, PCK1, MAPK8, AHSG, ME3, SH2B1, DDIT3, MIXL1, VAMP3, ZNF423, PRL, KLB, FTL, GPAM, IDH2, CASP3, TXLNG, HSD11B2, NRF1, IAPP, CCK,
ACOX1, ABHD16A, LPIN2, GAPDH, AR, LGALS12, ERP44, ADGRE1, IGF1R, ICAM1, SAA1, IGF2, PLIN5, SCD5, MTTP, STXBP4, BMP7, COX4I1, GIPR, SORBS1, SIRT3, MMP9, EIF4EBP1, ELOVL3, DPP4,
NR3C2, SST, INPPL1, NR1H4, STK11, CD4, KCTD15, SRC, TNFRSF11B, RPS6, TBC1D1, MLX, PPAN, TSPO, BMP4, OGT, TMEM26, PTGS2, FOS, REN, LYPLAL1, HCRT, SFRP5, TEF, DNAH8,
CCND1, FOXP2, ESRRA, PTEN, GPX1, MYF5, SLC27A4, FADS1, SIRT2, CCR2, MMP2, HMGCR, CES1, GPX4, MAPK3, APOC2, GPBAR1, STAT5A, HP, TBX15, GPD2, HPR, GPX5, TGFA, GSTA4,
GNPDA2, TNFRSF1B, AHR, HRAS, FADS2, ANGPTL2, ST13, C1QTNF9, NT5E, C1QTNF1, PTPN11, GCGR, PGR, NOTCH1, NEGR1, SERPINB1, TFAP2B, CDH13, ITGAM, PLTP, MC5R, FABP2, PIK3R1, MCHR1, CAPN10,
TNFRSF1A, NPPA, GSTA2, CXCL12, PDPK1, MGAM, THRA, GSTA1, GGT1, PGLYRP1, LPIN3, PLEK, GSTA3, GNRH1, TMPRSS11D, MTCH2, BDNF, RAB10, PROM1, ADCY3, ACOT11, GPR83, BMP6, COL2A1, C3,
LGALS4, TP53, CAV2, KL, PER2, EBF1, GPR39, IGFBP2, VAMP2, TIMP1, IKBKB, GAL, C1QTNF3, MYOG, ATM, IL18, PLAG1, CIDEB, BMP2K, CRAT, CISH, GPD1, RNASEH2A, ADRA2A, SLC2A12,
HMOX1, IL1RN, VDR, GSK3B, IBSP, GRB2, CPT2, SAA2, PTPRD, ADCY4, CD163, FFAR3, ENO2, HIF1A, IL11, TLR2, BAX, REPIN1, EHD2, PRKAR2B, NUCB2, COL1A1, CEL, PGD, SNAP23,
CALM2, CALM3, CALM1, KLK15, CXCL8, ESR2, ADCY8, MDM2, PTPN12, PCK2, GDF3, IDE, PGF, NSF, GATA2, IL10, LCAT, TRH, PCNA, WDTC1, APOC1, XBP1, CRTC2, ATF4, CCL5,
IARS1, MOGAT1, GLP1R, CNTF, ADCY7, ERBB2, TAP1, SLC2A8, OSM, ADORA1, THADA, LMF1, TCF7, SUCLG2, DBI, CAV3, REL, PLAT, FGD1, PSMC6, TRARG1, ZMPSTE24, GPR84, PPARGC1B, PRLR,
TSKU, EDN1, FGF19, NGF, ACADVL, TGM4, ADCY5, AGPAT1, CTSS, FFAR1, SLC25A14, MC2R, PHB1, MMP3, CDK4, RB1, NUTF2, SELE, STAT1, ELOVL2, PDHB, ADCY1, TNMD, STX6, ADCY9,
GNA15, PRKAG3, ATF3, EXOSC4, GNAS, SORT1, GNA11, LOX, PPY, AP1G1, MAPK14, RBP1, LIPG, TGFB3, HNF4A, GLB1, ENPP2, KLF4, ALMS1, NR4A3, SIK2, GATA4, COASY, CYP1A1, PID1,
COL10A1, SLC2A5, NCOR1, PTPA, PDE4A, PTPN3, AGTR1, ARG1, HOXC9, PIK3CA, PCSK1, NIN, ADIRF, MIF, NPR3, ANGPT1, WNT3A, STAT5B, DCD, GPAT3, TH, GGA1, CYP7A1, CALCA, ACP3,
SIRT6, LRP5, EIF4E, NOX4, RALA, HDAC3, CES3, LYZ, CIDEA, RETNLB, PLA2G1B, ADCY10, ADCY6, CA3, PMP2, KRT18, CSH2, DENND4C, DCN, ATP6AP2, LRRC8C, MFN2, NPY5R, GPAT4, HNRNPU,
KLF7, MB, GLUL, ACVR1C, ADM, ARF6, MOGAT2, CPEB1, ATP10A, SOCS2, RPIA, ACE2, NR1D2, CRY1, PRKAA1, ACSL4, PON1, CTF1, TRIB3, CCDC3, EMD, NLRP3, ENPP1, IL15, DLL1,
SEC16B, AQP3, FAAH, GFAP, CYP2E1, ABCG1, ADGRV1, FLT1, NR0B2, GPX3, SLC52A2, NCOA1, H3-3B, H3-3A, GLS2, ULK1, GRB14, APPL1, KISS1, RPTOR, HAMP, RAPGEF1, PMM2, CCL3, PPP1R3C,
NELL1, BCL2L11, NGFR, H3-7, FGFR1, BHLHE22, DIO1, LRP10, AKR1C3, KLF2, CSH1, ACSS2, GDI1, DLX5, ARHGAP30, NOC3L, CLOCK, F3, MBOAT4, KDR, IRS4, FOXA2, TWIST1, NRXN3, EPHX2,
WNT5A, LRP6, CAST, BCHE, THBS1, GRN, PIGP, RBP5, AQP9, PNPLA5, MAP4K4, CXCL10, ANXA5, SAR1A, HDAC9, UPRT, GNB3, FST, AACS, PER1, AKT3, CSN2, TNS1, GRB10, GABPA,
ADSL, HMGA1, FAT2, PPP1R3A, IGF2R, LIPA, HSD17B6, DOC2B, HMGCS2, RAB1B, IMMT, ATG7, TERT, TLCD3B, SIRT4, CTSC, KLF3, DKK1, DBH, MLANA, CDO1, SRY, IFI30, SCGB2A1, GSR,
SFRP1, NOD1, RAB3D, PNPLA4, RAP2B, NR4A1, DIO3, WWTR1, GYS1, F8, DFFA, GGA2, SYP, FAT1, ANK1, HSD17B13, ARF3, WARS2, CCN5, HBEGF, F7, GDF2, TXN, TAF8, GDI2,
PTGDS, TYRO3, RALGAPA2, PIK3CB, NOCT, EGFR, ACSL5, CARD17P, SMAD3, EIF4EBP2, USF2, CCR5, PDGFB, RETSAT, TCF4, HPGDS, IGF2BP2, KAT2B, FOXM1, FHL1, APOD, PGC, PAX6, KNG1, EIF2AK3,
CASR, METRNL, NDN, NR2F2, CYP2B6, RGS2, IGLV5-52, APOA5, MLYCD, NR1D1, GNAQ, ITGA2, BBS10, DMD, PAX7, PTS, GGT2P, FUS, MYO1C, ANPEP, GYS2, SOX5, RET, HHEX, LIFR,
ATF6, CXCL1, ASIP, BMI1, SLC25A10, APMAP, TYK2, NDUFB6, GJA1, VGF, TXNIP, ABCG2, THRB, STAT6, HOXC8, GPC4, WT1, RNF112, SERF1A, SERF1B, COL1A2, ATP5PO, MBTPS1, SUPV3L1, SMAD2,
SP1, HADHA, TBC1D13, CCDC14, BCO1, LYPLA1, RXRG, IGLV3-9, IL1A, ATF7, VEGFB, ASPSCR1, CLIP3, PPIG, ADAM17, TSC2, TNNT2, EHBP1, GATA3, NMU, CPEB4, PDE5A, LRP4, HSPA4, HSD17B1P1,
BMAL1, STEAP1, EHD1, CMKLR2, TAS2R38, CDON, ELOVL5, INPP5K, RAC1, CYP1A2, ZKSCAN1, CRK, ZFTA, ACBD7, OSBPL11, ZNRF3, ANGPTL6, HDAC1, RMI1, FGF4, RARS1, AKR1C2, TREH, PAX4, FYN,
WNT5B, CRY2, CORT, CST3, PIK3R2, CDK2, NCAM1, C14orf180, RHEB, TES, SSX2IP, LPO, PMCH, GAB1, HSD3B1, OGDH, OAF, STRA6, SIRT7, EFCAB11, FOXP3, ESRRG, POU5F1B, WNT10A, SFRP4,
KEAP1, RAC3, KCNJ11, CDKN2A, COL3A1, S100B, TIMP2, ARHGAP5, PDX1, WNT1, BGN, MMP14, SH2B2, ISL1, ARID5B, FZD9, MAP3K8, SLC27A6, ADCYAP1, E2F4, ATF2, FAT3, TRDN, ZIC1, ACKR1,
NGDN, CTSB, LGALS3, CDKN1A, RPGRIP1L, VEGFC, M6PR, ACOT9, FITM2, MYO1E, BBS9, OR8S1, MFSD2B, CCN2, WARS1, IDO1, LARGE1, RPSA, PER3, FZD1, CDH5, CHD1L, CRTC3, JAZF1, DNTT,
GDF5, ITGA5, AFF3, PNPLA8, MSX2, HSBP1P2, RSPO3, ZNF23, CYCS, GPR55, FGF10, ACSL3, CYP11B2, PRRC2A, EIF2S1, TRIP10, SERPINA6, GCNT2, POU5F1, SHH, MARCHF6, LPP, ANG, TMEM68, ABHD15,
PTHLH, KLF5, MAP2K5, NOG, MPIG6B, CHD2, CHGA, MMP13, PRG4, GNPAT, MEF2C, PDLIM1, ACOT1, NCAPG, ADRA1D, SCAP, FSTL1, BCO2, GPS2, CDKN2B, KLF10, FGF7, OXCT1, RAB31, CBS,
CLPS, CALD1, CXCR4, TRIM35, SFRP2, ALDH6A1, LDHA, QRFP, EEA1, RPL3, ERN1, CSTB, CYP27B1, CYP1B1, SELP, SYDE2, TP53INP2, FUT4, ADAMTS9, CD38, APOA4, GPRC6A, RBP2, CLYBL, EMC8,
FGF23, STAR, MYD88, POC5, ENHO, MAOA, MECOM, ADAM12, RICTOR, SHOX2, MIR145, ANXA2, AP3S1, HSP90AA1, CTSK, EBF2, PCTP, JUP, CDH2, EXOC7, CASP8, TSPAN31, MC1R, ACVR2B, USP43,
ACSS1, TRIM37, KLK3, AFP, TALDO1, SLC2A6, ACSM2A, TG, STAB2, RIPK4, ACOX3, THRAP3, MYH6, CP, GPR119, COMT, SERPINA4, WRN, XKR4, NFKBIA, ATG5, IFI27L2, HSPA5, CD19, TNC,
MEF2A, MFN1, AGTRAP, PHGDH, INHBB, MAF, BCAT2, RUNX1T1, SUSD2, CALR, MAP2K3, HMGCS1, CTSL, MFSD2A, MEFV, MIGA1, ALDH1A1, B2M, ID3, AVP, TIMP3, RAB18, DVL2, FOXO4, PPM1L,
AGO2, CTNNBL1, MMP1, ELOVL1, HIPK4, MPC2, FAM174B, HPRT1, CXCR2, PTMS, PPRC1, GGA3, SOX17, FOXG1, F2, THNSL2, PARP1, RPL13A, ACTA1, NFIB, NTS, NPY1R, SHF, CHRFAM7A, NOTCH2NLA,
EGR2, MYOCD, COX7A1, TBX1, RAB3C, LY86, MTARC2, ZFP69, E2F8, JAG1, CCAR2, SNRNP70, ZFP36, LINGO2, DLK2, RNF34, PLEKHB1, CRHR2, SOST, EEF2, TAC1, CCRL2, IVD, NFAT5, OSBPL8,
XDH, CDH1, ELAVL1, S100A9, LTF, TMEM184B, AP2B1, GFOD2, LHX8, BBS12, IGFBP5, GPI, RPL27A, ACADS, DUSP9, PLAU, CD59, SELENOS, NPC1, BRD9, ZFP14, DUOX2, UQCRC1, CAPN1, PDP1,
S100A8, COL6A3, CREBBP, COQ5, HSPB1, MAPK9, MBOAT2, CRYZ, RELA, CXCL5, ABCC8, MBD6, RARA, TTPA, CLMB, POSTN, MED1, GFPT1, ACADL, FGFR2, C6orf52, SLC35A2, ALG8, CHCHD7, SDR16C5,
NFE2L2, CKM, GAPVD1, C12orf57, COMP, LGALS1, FIS1, GZMH, LALBA, SULT1E1, ZNF467, TIMM17B, GSN, PTGIR, PDGFRB, FGF9, PTGER4, ARRB1, SKI, CSF2, INTS11, IHH, ANKRD27, CAMKK2, IDH3B,
UCN3, CD24, TBP, HOXC13, SIRT5, SMPD1, RAD51B, FRZB, MYL3, TGFB2, DPPA5, NOTCH2, BECN1, TNFSF11, NR1I3, ENG, ERO1A, CRABP2, ZHX2, EDNRA, MIR27B, FNTA, PRSS21, AKAP1, LCORL,
NFIA, CCL4, SRI, SERPINC1, ACO2, LENG9, CYB5A, TP53I13, CTSD, ZC3H12A, NOS2, AKR1C1, MEOX2, STXBP1, ACSM1, SPHK1, NAPA, INSRR, KY, TNFRSF12A, ZNF385A, ZC3H4, ATP2A1, UGT1A10, TIMP4,
USP20, KRT5, NR5A2, UGT1A5, ANGPT2, AEBP2, PTK2B, PCYT1A, MMP11, KRT7, FOXN1, H4C3, H4C2, H4C1, H4C6, H4C5, H4C4, H4C12, H4C11, H4C9, H4C8, NF1, H4C15, MEX3C, H4C14,
TAGLN, TUBA1A, H4C13, H4C16, TADA3, ARRDC3, GDNF, PAX3, MET, NQO1, SMAP2, CDY2A, FLAD1, GRAP2, CCL8, MEG3, CHST3, TRPV1, CPE, TRIM25, RBP7, FSHR, MAGEE1, DUOX1, ZFP36L2,
SIM1, GABPB1, DRD2, CANX, CTDSP1, AP1S3, CASP9, NFATC4, KDM1A, CD40, NNAT, EGR1, MPO, KERA, SLC38A4, STC1, ACSF2, TSC22D3, SKP2, H2BC1, NCOA2, IL4, PAPSS1, TXNRD2, MAPK1,
UGT1A9, LDHB, CDKAL1, PFKFB3, ITPRID2, SERTAD2, MAP2, FBP1, AXL, MEST, CWF19L1, PI3, FBXO32, CLEC4D, STARD8, PSPH, NAA50, CCND3, CCL13, ELAVL3, C11orf58, KDM3A, ATP1A2, SERPINB6, BMPR1A,
HIRA, EP300, UGT1A7, CEACAM8, UGT1A1, CDC16, EPOR, MYF6, TICAM2, MMP12, GSK3A, GEN1, ACAT1, TNNI3, CD40LG, ADRA2B, UGT1A8, PLA2G6, TYR, B3GAT2, GMPR, RFC2, UGT1A4, ADO, FBN1,
NR5A1, FURIN, RAN, MTIF3, AKIRIN2, AXIN1, THBS2, CFB, CYP26A1, PDZRN3, HSPA1A, CXCL14, TRO, SAT2, CLEC10A, FOXO3, SDS, ATPAF1, RAB8A, FSTL3, NPPC, MCL1, PKP2, NFE2L3, SLC44A5,
PTGS1, AMDHD1, IGLV3-10, NNT, NKX2-1, CEACAM1, CERS2, NADK2, PTGR3, CCNG2, ARL4A, TAF13, RASL12, TMEM182, LGI3, TLR1, TLE3, MIR346, MXD3, CPXM1, CELF1, RENBP, MIR26B, DDT, HAS2,
MT2A, PTPRE, GGPS1, KHDRBS1, MOGAT3, STX16, TTC7B, TTLL7, ARHGEF25, SYNCRIP, HTR2B, SIK1, PHLDB2, ARL15, FLOT1, TAPT1, COPZ1, DEPP1, ASB6, EPSTI1, NMT2, ACAD10, DPEP3, SLC2A4RG, P2RX5,
SETDB1, OIP5, SORBS2, PPP1R3D, DPEP2, ZNF28, PRR16, ZBTB42, CLIC5, CABCOCO1, BLCAP, OR2H2, CD164, ARRDC4, VAMP1, MAP2K1, TMEM43, SRGN, H2BC26, H2BC18, H2BC9, H2BC5, SNAI2, GAS6, RPS19BP1,
MTMR9, ITIH5, CRADD, LDB2, FNDC3B, CTBP1, ATP5ME, CDK20, SOS2, H2BC7, H2BC4, NDUFB9, DHRS7C, KBTBD2, LYZL1, SIK3, YIPF2, PXN, TM9SF3, PRKG1, PROKR1, NUFIP1, MAT2B, HKDC1, STX1A,
RMDN3, YWHAB, DNM2, SGK1, ST6GALNAC5, DHRSX, LPAR2, ST6GALNAC3, MCTP2, MAP3K13, QPCTL, PLCD3, ADGRL2, ACSBG2, CITED1, PIEZO2, PGAM1, PIK3C3, HES1, MXRA8, SFTPA1, STK33, IRX6, JCAD, MAP3K12,
PSPC1, MAMSTR, ST20, ELAVL2, ZNF652, FBLN2, TMEM38A, ALDH1A3, HNF4G, FA2H, ACTL8, ACADM, ZC3H14, SERAC1, ETV5, OSBPL10, SGPP1, ZMAT3, AGPAT5, UPK3B, RPL8, EML5, GREM1, ATG101, MBD1,
TGIF2LY, DOK6, GH2, ATP5PD, XYLB, ANKRD26, PIGL, NAIP, MMP10, CMYA5, ENPP3, CNTN5, EDF1, MTPAP, PTPN21, SNX18, ADH1A, SGPP2, PIAS3, PDS5B, UBL5, CCDC80, GABARAP, GPR65, TXNDC2,
PLEKHA7, DHFR, PGLYRP2, ARID3B, APCDD1, RPS20, TTC8, HTATIP2, EXTL2, TAF7L, NUDT6, MDFI, PPP3R2, PTGFRN, NR6A1, RPL37A, ATP6V1C1, RNF138, R3HDM2, OR5AC2, KCNK10, SPATA7, COX11, RGN, USP1,
CCT3, MAPK15, NAPG, FOXN2, KCNA3, KDM4C, ATG3, RB1CC1, TGIF2LX, SCP2, EGFL6, UBTF, RFX4, MYH1, ISG20, RAI1, TXNDC12, KCND3, PIK3R4, PFDN5, FOXN3, CACNB2
